Organism: Homo sapiens
Source: miEAA, miRPathDB WikiPathways mature

microRNAs (20):
- hsa-miR-15a-3p
- hsa-miR-125a-5p
- hsa-miR-125b-5p
- hsa-miR-451a
- hsa-miR-143-3p
- hsa-miR-3622a-5p
- hsa-miR-30a-5p
- hsa-miR-663a
- hsa-miR-34a-5p
- hsa-miR-224-5p
- hsa-miR-582-5p
- hsa-miR-184
- hsa-miR-3922-3p
- hsa-miR-365a-3p
- hsa-miR-181a-2-3p
- hsa-miR-492
- hsa-miR-1178-5p
- hsa-miR-885-5p
- hsa-miR-139-5p
- hsa-miR-206

microRNA set: Amyotrophic lateral sclerosis (ALS)
